GO term: regulation of modification of postsynaptic structure
Species: Bos taurus
Database: Gene Ontology annotations
Description: Any process that modulates the frequency, rate or extent of modification of postsynaptic structure.
Identifier: GO:0099159
Synonyms: regulation of postsynapse remodelling
Parent terms: is a regulation of modification of synaptic structure
Regulates: regulates modification of postsynaptic structure
Child terms with annotated genes: regulation of modification of postsynaptic actin cytoskeleton (3)
Aspect: biological process
Evidence codes: IEA electronic annotation

Genes annotated directly: involved in, IEA (4):
- EGLN1 (egl-9 family hypoxia inducible factor 1)
- PDXP (pyridoxal phosphatase)
- RHOA (ras homolog family member A)
- RHOB (ras homolog family member B)

Further genes annotated to more specific terms (2):
- CYFIP1 (cytoplasmic FMR1 interacting protein 1)
- PRMT8 (protein arginine methyltransferase 8)
